Organism: Homo sapiens
Source: ChEA3 tissue library, liver
Content: genes co-expressed with the factor in samples of this tissue

Co-expressed genes (300):
PES1, PDCD11, DHX57, MORC2, NOP14, PABPC4, PRMT5, EIF2B4, RPS10, MTHFD1L, CCDC86, ARHGEF25, BMS1, SF3A3, DPH5, NAT10, CHTOP, SMYD5, NOB1, RPS12, LA16C-60H5.7, BAHD1, NOL10, KIZ, DDX27,
EIF3D, RP11-146E13.5, TCFL5, ZNF133, JAKMIP3, FBH1, RPL27, MPHOSPH10, RRP12, DDX24, RNF25, EIF4ENIF1, SNX18P3, CEBPZ, CFAP144, RBM19, RPL7L1, WDR75, FTSJ3, TEKT4, ATP2A1, TRMT1, CSNK2A1, CSNK1A1P1, RP11-168A11.4,
PRPF6, NCOA5, MED8, GFOD3P, LRRC23, INCA1, SLC9A5, MKRN3, TMEM59L, UBTF, L3MBTL2, SSRP1, EIF3L, EXOSC10, FAM161B, TTC27, ZNF569, SNF8, ZNF197, IL17B, CSPG4P10, KCNAB3, LARS1, RP11-113D6.10, TRIM39,
IFT38, RP11-241F15.7, CTNNBL1, ZNF23, GTPBP4, ZNF34, COG7, S100A1, DUXAP9, ACIN1, ARIH2, RPL37A, KRI1, ZNF512, HSP90AB1, AATF, CRLF1, AC090774.2, JMJD6, ADSL, GTF2F1, GNL2, IMPDH2, DIS3L2, FOXK2,
NOM1, HOXA4, GEMIN5, WDR46, KDM1A, IQCC, LRRC37A17P, NUP107, STX6, EEF2K, FBL, RP4-533D7.3, PELI3, DAZAP1, NUTM2D, CCT4, RP11-152F13.13, PTCD3, ZNF202, FAM27B, MTA2, WDR70, RPS17, KCNIP2, XPO5,
DCUN1D2, CTD-2224J9.4, AC006548.19, HAUS2, AMPD2, RPL9P8, RP11-496I2.5, RP11-250H24.2, TSR1, ZNF589, DHRS2, SMIM26, TFAP2E, E2F4, SKOR1, MNAT1, PA2G4, PUS7, CDK8, GTF3C3, ZMYND8, MRGPRX4, RPL10A, KIAA1614, C20orf204,
ARFGAP1, NPIPP1, CHMP4B, RP11-55J15.2, CTNNBIP1, EIF6, ZNF629, BYSL, TCTN2, ORC2, COL9A3, PCDHGA1, POLR3D, AC011043.2, AC011841.1, CDC123, GAPDHS, UBE2M, USP49, POLR3E, PRPF31, ZNF410, DUXAP8, EIF2D, RPS4Y1,
NOLC1, POLR1B, CCAR2, RPS21, SPHK1, ZNF670, RTF2, ESS2, PSPC1, ZNF337, KLHL17, RPL22, SNX18P26, FKBP4, RP11-295P9.13, CNOT10, IPO5, GNL1, C14orf93, RPL13AP7, KRT37, DUS2, EMC1, RP11-241F15.9, THRAP3,
BEND3P1, MRPS31P5, AIMP1, CATSPER3, TRIT1, FBXO16, MANEAL, ACRV1, TTLL1, LMLN, C9orf43, TYW3, UTP4, CSPG4P11, SASS6, EDRF1, LYG1, KRTAP3-1, RP3-461F17.3, LSM14B, NEURL4, CHST10, ZNRF1, PCBP3, IK,
NLE1, ZFP69, TTBK2, ORC3, CTC-281F24.5, RP11-671E7.1, RP11-345P4.6, NVL, RPS18, ETV5, UTP14A, CBY1, RSL1D1, HEATR3, TTLL4, ZNF883, RBM17, AC000041.10, GZF1, LSM11, PPIEL, BMS1P22, WRN, MMS19, CYP27B1,
RP11-392E22.5, RP11-434D12.1, RPL26, CWF19L1, RPL11, KAZN, ZNF205, TMEM240, RP11-793H13.10, HSPA14, ARPC4-TTLL3, CNPY4, ATAD3B, ZC3H10, LIN28B, NUCLEOLIN, RPUSD4, PHB1, RANBP3, PMM2, RCC2, CEP250, RPL13P4, ZNF845, UTP6,
AGAP4, PRMT1, DHX37, TBCE, CTC-260E6.2, INO80, ZMAT2, PPP2R2D, ZHX1-C8orf76, ZSWIM9, DHX40P1, MCM3AP, TWNK, RPL23, RPL19, LRP2BP, ZNF304, ABC14-864958H18.2, TEKT4P2, CSNK1G1, DDX1, NPM3, CICP16, DDN, CTD-2369P2.10

Transcription factor: ZNF343 (zinc finger protein 343)
